positive regulation of reverse cholesterol transport
Drosophila melanogaster, Gene Ontology annotations

Any process that activates or increases the frequency, rate or extent of reverse cholesterol transport.

Identifier: GO:1903064
Synonyms: up regulation of reverse cholesterol transport; up-regulation of reverse cholesterol transport; upregulation of reverse cholesterol transport
Parent terms: is a positive regulation of cholesterol transport; is a regulation of reverse cholesterol transport
Regulates: positively regulates reverse cholesterol transport
Aspect: biological process
Evidence codes: ISS sequence or structural similarity

Genes annotated directly (1):
- LRP1 (LDL receptor protein 1): involved in, ISS
